endonucleolytic cleavage in ITS1 to separate SSU-rRNA from 5.8S rRNA and LSU-rRNA from tricistronic rRNA transcript (SSU-rRNA, 5.8S rRNA, LSU-rRNA)
Candida dubliniensis CD36, Gene Ontology annotations

Endonucleolytic cleavage between the SSU-rRNA and the 5.8S rRNA of an rRNA molecule originally produced as a tricistronic rRNA transcript that contained the Small SubUnit (SSU) rRNA, the 5.8S rRNA, and the Large SubUnit (LSU) rRNA, in that order, from 5' to 3' along the primary transcript.

Identifier: GO:0000447
Parent terms: is a endonucleolytic cleavage of tricistronic rRNA transcript (SSU-rRNA, 5.8S rRNA, LSU-rRNA); part of maturation of SSU-rRNA from tricistronic rRNA transcript (SSU-rRNA, 5.8S rRNA, LSU-rRNA); part of maturation of 5.8S rRNA from tricistronic rRNA transcript (SSU-rRNA, 5.8S rRNA, LSU-rRNA)
Aspect: biological process
Evidence codes: IEA electronic annotation

Genes annotated directly (3):
- CD36_28330 (ribonuclease P/MRP protein subunit): acts upstream of or within, IEA
- CD36_82830 (RNA-binding protein): acts upstream of or within, IEA
- RPP1 (RNA-binding RNA processing protein): acts upstream of or within, IEA
